Organism: Homo sapiens
Source: Harmonizome dataset ENCODE Transcription Factor Targets (part 4 of 4)
Set type: transcription factor
Association: target gene-transcription factor associations by binding of transcription factor near transcription start site of gene
Measurement: transcription factor DNA-binding by ChIP-seq

Genes, continued:
PIGS, PODXL, MIR451B, MIB1, MRPS18B, NUP37, TMEM263, LMBRD1, AMDHD2, POC5, RDM1, PAGR1, NFXL1, CHST12, PRSS8, TSLIG3C, INO80D, APEX2, MMP25, GRIN1, SVIP, BCAS4, ADSL, PSRC1, INHA,
TDRD12, CNOT1, LOC100287036, CFAP418, LMNB1, SNORD4A, SLC6A1, CYP4V2, PRMT1, LOC284798, CASS4, IFNLR1, TGFBR1, NR5A2, GIN1, SLC39A4, SNAR-C5, TFE3, IFIT5, KRTAP4-9, LATS1, PLEKHG6, ALDOC, PRPSAP2, AFTPH,
BLVRB, NOSIP, KRABD3, CTDSPL, AKAP9, LOC440434, NFIX, RPS6KA2, HPS3, MIR3134, ALDH3B2, RBM23, CCDC69, GPT2, FLJ21408, GYS1, SNORA71A, NCAPG2, GET4, CDK8, TMED7, SSBP1, GRN, PSMA3-AS1, ATG2B,
KMT5B, HNRNPA2B1, RBM38, BCL6B, BCL2L2-PABPN1, BRAF, MSH2, AATF, MT1DP, GIMAP2, SMAD6, MTRNR2L4, PPP4C, BCAS2, RNASEH1, DCAKD, GUCY1A2, NEURL1, IZUMO4, GTF3A, H2AC15, PPFIA4, DUSP7, PLAAT2, TLCD2,
EFR3B, PPARD, DTHD1, MED26, RASAL1, ACCS, CEP57, FASTKD3, HAS2-AS1, GRPEL1, HSDL1, AK7, RANBP6, AMHR2, CAPN15, ACBD4, HHAT, NEK7, PHF7, PDLIM2, ADAMTS14, NUDT6, SLC35F6, KDM5C, PHYHIP,
SF3B6, GRAP, CCT3, RORC, PDCD10, HOXC6, ABCD4, TBC1D13, RAB11FIP4, PTCD1, PFDN4, CHIC1, PIP4P1, HABP4, GP6, CAMK2D, BMP2, CNP, DPF1, CENPC, PCM1, RNASEK, HDGF, LOC100507346, DPY19L4,
SLC6A20, BABAM2, LOC284023, EDC4, MTBP, FAM131C, CYB561A3, TMEM64, STEAP1, TMEM59L, BARX1, C12orf76, MRPS11, PRPS1, FOXK1, MAGI2, SPP1, CTBP1, PHACTR4, IRF2BP1, MIR3944, CFAP144, GPR146, NPTN, CCDC102A,
CTSL, MIR4453, MARCHF5, SP3, PMM2, THOC3, PRDX5, SULF2, MIR3175, PEDS1, PFKM, RMP64, HIBCH, CASP10, CDKN1C, IDH1, KCTD2, DPY19L3, FAM81A, PQBP1, RWDD1, PPARG, CCDC59, CROCCP3, ATF5,
LIPC, SYPL2, ADGRV1, EIF5A2, HSD17B14, MXD3, TMEM191C, TAF15, THAP1, ANKRD16, KARS1, SEC24A, FBXO17, FIG4, DMTF1, MALT1, CHRFAM7A, PID1, HES1, PPID, TECPR1, MIR550B1, ERH, INSIG1, KATNA1,
CLDN23, RNGTT, FAM216A, MARCKS, MLST8, SOCS7, GRHL1, H3C8, HSFY1P1, CENPM, CHST11, C1orf198, SPINT2, IGF2BP2, STAM, CTR9, C22orf46P, POP4, GFM1, ATXN1L, REXO1L1P, TNS2, DNAJC9, ARF5, KLF6,
SYNJ2, FLRT1, CASKIN1, H2BC8, ZNG1E, OAZ1, C8orf44-SGK3, PMP22, PCDHGC3, RNF6, OGDH, NBPF7P, FBXL19, INO80B, ITGB3, PXN, OMG, LLPH, MRPL11, VSIR, HGC6.3, NUDT9, MIR146B, SNHG1, STARD3NL,
MAP2K7, LOC730668, MROH1, MADD, C11orf24, MICALL1, MITD1, MFAP2, ANKRD39, RHOD, DLEU2, MIR4426, TIMM50, MIR4638, SFTPA2, C11orf68, CR2, ZNG1A, ZNG1F, SRPK2, TIPARP-AS1, EMX1, TMEM222, LOC100630923, CRTC1,
JAM2, SDE2, GOLGA8G, MIR3193, DUS2, RPRM, SLC35B3, PPIA, SHTN1, CLDND2, CDK16, TMEM165, NSUN2, PPIAL4E, GK, CREM, DIAPH3, ALX1, KIAA1143, BHLHE40, MIR4317, MAGEA12, MRPL42, SWSAP1, ACP1,
HERC2, MYMK, TMTC1, MITF, SERINC5, RTN4R, SRC, DANCR, PCNA-AS1, TCEAL6, PDXDC2P-NPIPB14P, ALB, HAPSTR1, MZT2B, DNAJA3, RHPN2, OR4F13P, TARBP1, DUSP9, H1-0, EPHB4, MPC2, DZANK1, ASB9, COQ5,
CBR4, ADNP2, GMEB2, MTA1, SLC12A7, SNORD93, GNB2, PHGDH, DIABLO, ACOT6, TCEA3, ANKRD24, MRPL32, AQP5, CASTOR1, RNF145, NSD1, FANCI, ARHGAP19-SLIT1, POLE4, ST13, LSM1, MELTF, NCAPH, ECI2,
BAD, RANGRF, INPP5B, CCND3, FDX2, SEPHS2, GGTLC2, BSDC1, CTSS, MC1R, PNMA2, LINC00619, SSTR2, HSPA14, LOC653160, LOC647323, ACTL8, RNF25, RGS10, TMEM59, PAX6, ACTL10, MESD, CDK7, GDF15,
MAPKAPK5-AS1, SDR39U1, PTPN14, CDS1, ARHGEF16, MEOX2, RBM42, LRP4, CPNE1, SNORD59A, LINC00473, MCM10, MEF2D, SLC35D3, KLF16, PSKH2, F7, NEDD4L, DLX4, GGACT, MAIP1, CTDNEP1, C8orf33, SUSD4, E2F5,
SMIM45, PSMC4, MTPAP, PRAF2, BATF2, HIVEP1, KLHDC8B, DTWD2, NUDT11, CCDC22, BROX, FAM217A, PNMA3, BAP1, POPDC2, CETN3, MIR4488, ORC5, C8orf58, SAT2, FSCN2, TCEAL4, RPL7, CENPV, COL26A1,
MCOLN3, KRIT1, NUDT7, NEIL2, SIGLECL1, NPHS1, GADD45A, EVL, DEGS1, MYADM, PAN3, POLR2J2, PINK1, PPP2R2A, CGN, ABCC2, ST6GALNAC3, MIR4647, JMJD8, PRR12, ACTN1, CABLES2, MAML1, LAMP2, MPND,
MCM7, MIR31HG, CCDC93, NCF2, ORAI1, IGFBP4, PSG8, ADGRA3, SCYL2, POLA2, PRR7, PSMD12, GMPPB, DIPK1A, MIR4726, LPP-AS2, MYO1D, MON2, TMTC4, CCDC28B, SCAMP2, NPIPB3, ARSD, SLC47A2, SLC71A2,
GLB1L, NPL, CCSER1, PXMP2, MMS19, PSMD5, RNF207, LOC100287944, TBC1D3P2, CCT8, ATXN2L, SNF8, DEXI, AGA, PHAX, SLC16A12, GPHRA, CDC42EP1, STAG1, ATP6V1B2, LDLR, LY6K, TMEM114, SNORD18A, PPA2,
TLN2, OGDHL, SLC44A2, RFPL4B, FCGRT, GPAT4, MIR200B, SNPH, ATAD3B, KLHL30, RAPGEF6, VMA22, LYPLA2, FCHO2, EPAS1, MLF2, CCDC148, NUP93, CXADR, CEP97, ESD, POR, CGREF1, LAPTM4B, HPN,
PLSCR1, PDGFB, SLX1A, TET3, CCDC126, FAM234A, DDX31, FAM43B, PPIG, SENP2, FRMD5, PPP1R3C, ST8SIA6, SULT2B1, LMF1, EIF3F, NUP133, ADORA1, CEP68, GPN3, LOC100506172, SLC9D1, BRIP1, MIR150, NRP1,
ARMC5, PITPNA, ANTKMT, PIGF, COCH, NSA2, CCDC97, PCF11, CXCR6, TMEM273, QNG1, NIFK, HNRNPF, IL20RB, PTRH2, DDHD1, FGF11, MIR3688-1, POLR2L, MIR941-3, FASN, MIR219B, NOL10, THUMPD3, CCDC12,
DRD1, MIR3616, HPCAL4, MIR3909, NBPF10, MIR4443, ATXN7, EFCAB11, HDAC11, SRP9, ARID4B, ACBD6, NF2, CERS4, MINDY2, TEX29, GPI, NMT1, GAN, PADI3, ELP2, PRUNE1, ATL1, MAPK8IP2, CCNI,
DUSP5P1, LOC642852, CD53, PLEKHM2, ISOC1, ECI1, LOC100272216, NUDT2, TAF10, TCP11L1, RFX5, PAXX, ELF5, SPCS1, MIR554, LYAR, CDH17, TCEA1, RNASEK-C17orf49, GTF3C4, TMA16, P2RY2, HSPG2, CCDC85B, BRI3,
TGFA, HNRNPA1L2, TMEM106A, FAM110A, NDUFAF4, SUPT3H, HEMK2, NSFL1C, TMEM115, HEATR4, RCN2, BRSK2, RAC3, SLC52A2, GADD45B, RNASE2CP, INTS4, TMT1A, DPM1, GUSBP4, IL12A, CHD5, SLC25A36, LOC284837, MAPK11,
ABCA1, JAKMIP1, SLC35E2B, AOC4P, EML4, SPA17, AGBL2, INO80C, THEM4, OR2S2, TMEM14B, IRF2BP2, PLA2G4C, PPFIBP2, MIR1293, CYTH3, CYP26A1, SOFU1, PRIM2, RNF41, LARP4, GDAP1L1, NEAT1, PPME1, RAD23A,
RWDD3, KRABD2, SLIT2, RCAN3, PI4K2B, SNORA55, MBD3L1, LAMC1, STAG3, PLD4, OARD1, SNAR-A11, KIF22, AKR1C3, FAF1, CDCA4, GGPS1, FOXA2, TDG, CENPL, EHD1, CDC37, MYEF2, ERC1, PPP2R5B,
PTBP1, IQCF4P, TIMM44, SASH3, PM20D2, RPS6, ESPNL, PSMA6, SOHLH1, PRR20B, BCAP31, DCK, GRPEL2, PTPRS, POP7, GOLGA2, STAG3L1, DONSON, PPP1R21, PSMD11, APBB3, RPL35A, HMGXB3, CAPRIN1, PLPBP,
MIR4483, MTCH1, GPR157, CHD6, DEFA6, METTL3, MCF2L-AS1, HSBP1L1, ATP8B1, PFN4, PPRC1, NUDCD3, SLC25A25, POC1A, SNORD26, SLC39A1, FAM66A, FAM222B, PLK4, ANP32E, GUCY2EP, SLC67A1-AS, MTFR1L, ERGIC3, SCN2A,
C1D, THEM6, KIF18B, POC1B, C2orf42, MIR639, STMN2, TNNC1, P2RX5, POLR1B, IFNAR2, KPNA6, QSOX2, FIZ1, CNTROB, MIA2, GRSF1, BIRC6, ATP6V0A1, POU3F2, SPIDR, AQP10, RFX7, ATOH8, GET3,
C12orf43, TMA7, SLC26A6, PCDH18, MAPK15, ACOXL, MRPL20, CASC2, TBX10, DUT, BMP4, HAUS6, HEXIM2, TMEM151A, RBM15, NAALADL1, FBXL13, PLXNA3, RNH1, SNTG2, GGNBP2, RPS15, NDUFV1, MIR202, MTX1,
MIR4681, NDC80, MEIOB, MGST1, BLZF1, NMT2, OSR2, MORC2-AS1, GOSR2, NPTX1, NAT16, MIRLET7I, SNORD60, MFAP3L, AMACR, SELENOH, REXO2, CNMD, EXOSC4, LANCL2, TBC1D2, NFYA, CREB3L2, MYRF, PHC2,
NRARP, GPR132, HOXC4, ADAM17, CACNA2D2, PTER, RNF4, GALNT7, RELT, MPDU1, LRRC61, FEZ2, H2BC5, PUS7, STN1, C14orf132, CSF3, OCA2, LRFN5, DMAC2, MOSPD3, ECPAS, RTKN, TMSB10, SNAR-A6,
MTFP1, ANKHD1, SELENOT, PEF1, EMD, DNAJC13, MAPKBP1, MIR4714, ANKRD20A4P, CRKL, ARID5A, MIR1973, RUSC1-AS1, ERV3-1, THAP5, EMILIN1, ANKRD9, NRSN2, GRK4, FER1L6-AS1, MARK2, CNPPD1, CHD4, RAP1GDS1, RPS6KC1,
DAB2IP, DGCR8, LINC00161, LINC00244, DNAJC12, TMEM170B, LOC100270746, MUC5B, TGFB2, HOXC5, ARL8B, PDCD11, CFAP221, OS9, RSRC1, CENPQ, LINC00339, RBIS, LY6E, ABI2, JPX, SEC22C, STK33, LRRC26, ADPRS,
TFEB, PRR14L, RXYLT1, NRROS, RABL6, SNORD114-26, TEP1, PRR18, GPAA1, RWDD2A, OSBPL6, MTHFD2, IMMP2L, KRT80, FAU, DDX54, PRCD, CMTM8, BAZ2A, SECISBP2, SYT13, CFAP157, FUNDC2P2, LAMC3, SLC6A19,
LOC100130950, FKTN, SUCLG2, MTCL3, MIR933, ZBED11, PITX3, RNASE9, DOK5, HOXB1, OR4F21, ACADSB, CCN2, F11, ANKRD36B, HDAC6, SYNM, PGCKA1, PRKCI, CYB5A, MISP, HIGD1A, SLC37A4, NCOR1, TM4SF1,
SLC17A5, SIRT7, LOC100507634, PCGF2, R3HDM1, HOXB4, PPARGC1A, SIRT2, SEMA4C, ARSK, CRYBG1, BOLA3-DT, NME1, SMCR8, PML, FAM86FP, CDC16, WASHC5, IL17RD, ABHD11, PIKFYVE, RUSF1, RAB19, OSTC, GPD2,
BRWD1-AS1, RTN3, TMEM191A, CFDP1, SNAR-F, SLC23A2, ISCU, MORC3, FOSL1, KIF9, SLC60A2, GTSF1L, HLX, MIF4GD, ADPGK, C9orf163, ANGPT1, CDT1, MIR142, FZD8, BCL2L1, MIR1915HG, A1BG-AS1, EIF2B2, COQ8A,
ACVR2B, TESK1, DDX12P, ENSA, SDCCAG8, PDZD8, CLN6, CAND2, PBLD, STX8, CEBPA, CTDP1, SYN3, GUSBP9, SIN3A, MSANTD2, SNX18, SBF2, KREMEN2, NEMF, PRR20C, SNORD42B, NHLRC2, LIG4, ACLY,
HM13, FSIP1, FGFR4, SH3GL1, KCNH2, SMPD4, GSS, OPHN1, MED22, HSBP1, PTAR1, BRAP, NRN1, POMK, NPRL3, MIR670, TMEM68, ELAVL1, NMNAT2, G3BP1, OXCT1, SRXN1, HS3ST5, IRS1, LOC644656,
TEAD2, SCMH1, NBR2, HPR, MEGF8, CBX3, KPNA3, DDX10, MYL2, CCDC124, EDN1, PCDHGB3, ATP5ME, RWDD4, CDKL2, SNORD29, FBXL15, TEX11, PDHX, CENPU, NAA40, TMEM204, EIF3D, RAB37, SEPTIN14P20,
SH3BP2, NKX1-2, APOC4, CLPP, NCOA7, CCNQ, BCL9L, DCAF4, PRKRA, CRLF2, LINC00597, HDLBP, OSMR, SETD5, RPRD2, SFXN5, EMG1, AGBL5, RNF167, CACUL1, BAMBI, ARHGAP45, OAT, HDAC2, LOC283731,
FAN1, KRTAP4-8, GPATCH4, FLJ30679, POM121C, H1-2, PDE1B, PDXP, ERVMER34-1, OR2A14, DHH, DIPK2A, CDCA7L, TMEM86A, PPP4R1L, PRLH, NDUFS4, MIR3188, COPS4, TMEM170A, PTPRF, PPP1R13B, CASKIN2, NTHL1, LCN12,
HBM, KLHL8, RABEP1, EXD2, CCL24, TBL2, CBS, NUDT10, PPTC7, POGLUT1, RPS27L, SNRPB, CNN3, TAF6, ANKIB1, PRSS12, TANC2, CDK11A, COL16A1, FOXO3, CYSTM1, RHBDD1, ARHGAP19, FAM182B, RPL19,
SCNM1, CHRNB2, DAP3, BCL2L12, EIF1AX, CAPN5, NKAPD1, HCRT, KCND2, RAB24, AKAP8, P3H2, NID1, MRPL22, MIR432, TLCD3B, SNAR-A5, PI4KAP2, PRC1, GPD1, FNTB, AASDH, SF1, HGH1, FGF7P3,
GPR160, TCOF1, C9orf72, CCZ1B, USF3, CATSPERZ, OSBPL1A, GPNMB, RPL31, SH3RF2, TMC7, ACP2, PTPRH, OLR1, TAF5L, DNMT1, IL34, TCEANC, NR2E1, SERPINA5, H2AC19, MAB21L1, SNORD75, CYSRT1, ASB13,
MYBBP1A, CUTA, FAM47E, ANKRD27, GTF3C5, PLEKHB2, AP3D1, RAB32, SNAR-A2, LRRC37A3, ADD1, TMED5, MRPL48, POLR3F, PSMD1, SLC22A4, CARM1, ATP2A1, TMC4, PDGFRB, RAB4B-EGLN2, LCN2, NANS, FBXO5, PRR35,
MIR3120, HOOK1, SPARC, TMPRSS9, ANKS3, MID1IP1, ACSL3, NDUFB11, MTHFS, GJB4, MIR2392, DRAP1, RPS9, CEP126, DCLRE1B, NQO1, PARP2, NEK2, FGFR2, HMBOX1, MRFAP1, ANKRD40, LIPT2, PSG3, NUP35,
SIGLEC5, AP1M1, DLG1, CDC42EP5, NABP2, MED13L, CYC1, SKIL, ARRB2, ASB16-AS1, ARL14EP, NUP62, GGT3P, C1GALT1C1, PRAP1, GJA3, MIR1225, GMDS, FTCDNL1, TMEM231, BTBD7, MIR550A2, PAX6-AS1, MCM8, TMTC2,
HADHB, LRBA, TBCB, KIFC2, NUP214, FANK1, MARCHF7, LINGO1, SENP1, ACY1, DIP2C, LZTS3, SOWAHC, RPL36AL, TMEM250, LOC63930, SUB1, NMRAL1, KRT19, ATOX1, KXD1, C2orf78, CIMAP1A, ANXA2, NLRP6,
CITED2, CRISPLD2, NSUN5P1, ABHD18, DBF4, SLC33A1, RAB28, JUND, SUMF2, AFG1L, CAPNS1, NDUFA9, FAM161B, SPDYE6, SDHAP1, MBOAT1, PROK2, MIR3649, RAPGEF1, DOP1A, CSTF3, DEF8, ABL2, RPL26, H2AC12,
RIPK2, LOC646903, PIN4, NR1D1, KLHL21, RELB, CCNK, FBXW7, MRPS14, SPAG5, RPL13, SORL1, SLC35D4, VPS26C, IFIT3, SEC13, MED9, ARHGAP25, C7orf25, EIF3C, SLC35H1, NUDT12, SIGLEC14, SPATA13, PPP2R1A,
SPATA4, LOC100134868, DNAAF8, NDUFC2, TMEM219, SLC25A1, MBTPS1, AREL1, HES6, PARK7, IFT172, ISYNA1, POLR1A, SPAG9, BEND6, KRTAP5-2, AIG1, MSANTD4, IGFBP7, RPS21, CHCHD5, SFSWAP, STK16, TERF1, NKX3-1,
ACP5, DHX32, CIRBP, MRPL49, SLC18A1, TLN1, PAXIP1, SNX16, RSAD1, RGS17, ST20-AS1, GAREM1, ATN1, ATP6V1G2, DDX47, PLAGL2, RPL29P2, SNORD43, MRPS6, COL24A1, EXOC6, NHERF2, SERPINB9, JMJD6, ADORA2B,
TGDS, NKAP, CERS6, STK10, DCAF5, ITGAV, GARS1, LOC440028, ACSS1, SNORD114-22, CASP7, SNAR-C1, IL12RB2, CYP2D6, DLEC1, FAM220A, SPATA24, SOAT2, SNX2, SLC5A8, HBP1, DOLPP1, DYNC2LI1, CCDC146, MIR648,
RALA, FAM168A, OR4C46, LOC374443, N4BP2L2, ATP6V0D1, CRYL1, MPP2, SEL1L3, CAD, MAP2K2, MTTP, IL17D, MSLNL, ATP13A1, COX15, TMCC1, ATP6V1E2, ANAPC1, CAMK1D, SUGP2, ABHD14B, HSPA12A, LPCAT3, C1orf174,
COPS5, LAMTOR5, RPL5, H2AZ1, CHN2, ATP1A2, OR4F29, CLEC18C, CHEK2P2, DDX43, NKIRAS2, C4orf36, STX12, FAM120B, BCL2L11, HEATR5B, GPATCH1, SLC15A3, APOC4-APOC2, GUSBP15, MIR210, RNF138, PHF10, NT5DC2, GPR6,
SLC23A3, LPAR2, GALK1, FANCM, RMND1, SUZ12, LOC90246, PCOTH, SPTB, TCN1, SNORA70, OR51I2, KCNJ4, NGRN, GCAT, MIR4703, DPP7, ADCY8, SEPTIN2, ANXA5, NR0B2, HSD17B10, HNRNPLL, DTD2, SLC22A16,
TMC5, OPN4, RAD51L3-RFFL, HNRNPA1, TMEM183A, MPLKIP, SPAG17, DENND5B, CDK6, INTS4P1, NOL7, DUSP5, MIR30C1, CKAP2L, CSNK2A1, C21orf58, ERCC6L2, CNTNAP3, ANXA7, TBC1D22A, MAEA, AARS2, FAH, MIR592, MBD2,
IGFLR1, NSL1, RPL36, TNK2, TECPR2, MTARC2, STIM2, CDC123, NXF1, COMTD1, TBCCD1, RPN1, PLCXD2, INTS13, AGMAT, PTHLH, ARHGEF3, OLFM2, SPRY2, SYS1, BUB1B, MIR222, ETAA1, EME2, SPDYC,
TET1, H2AC25, CPSF7, APOO, HYOU1, MRPL15, TIMP1, AQP8, TM4SF19, COLEC11, KNTC1, SEC62, RHEB, MIR153-1, TCAP, ADCK5, GLCE, RCC2, MIR638, H4C15, BAHD1, ALG13, KIRREL3-AS3, MMAA, ICA1,
STX5, KHDC4, MIR132, KCTD7, DHPS, SLC22A24, ATP5MF-PTCD1, RSRC2, BLOC1S3, ATP8A1, ARV1, DUX4L2, FAM131B, GOLGA4, MAP7D1, REST, ARB2A, EXOSC1, FBXL5, SNORD32B, SERINC3, SNX19, DHX33, TLCD1, NCAPH2,
HEMGN, TMEM209, NKX2-3, ARPC1B, RNF125, DPH7, METRNL, MATCAP2, CFAP119, MRPL43, TESC, COG7, MCCC2, PEAK3, BCAN, C3, RFC1, GTPBP8, LOC100499484, MIR185, GMPPA, CHKB-CPT1B, RNF32-DT, THAP4, MCM3AP,
C15orf40, ALDH7A1, SNORA14A, RSPH4A, INPP5K, REREP3, MED15, LOC283335, RSPO2, SDK1, SCRN3, PNMA1, RPL23AP53, HNRNPA0, MYO5B, SNAR-A12, KLF5, PREPL, INTS7, P2RX4, STK35, PPP1R3F, SLC26A2, LOC643406, CARS1,
ERLEC1, EIF4EBP2, RCN3, TMEM198B, GLO1, HDAC5, TMEM17, ENTPD3-AS1, AP1B1, DSTYK, PRODH, IDE, CKMT2, OGFRL1, FAM224B, MIR484, MSH6, KIAA0513, MTFMT, SLC10A5, KIF20A, PKN3, COASY, AKIRIN2, SET,
PPP1CB, FOXP4, COMMD1, OTUD1, TLE3, TNRC6B, TCAIM, SEC22A, APOE, SH3GL2, NAGLU, C9orf40, MIR96, BIRC5, DESI1, ROBO1, TCEA2, TIMM23, IMP3, KAT6B, CEP162, RBL2, MRPL34, SIRAL2, MIR4690,
FAXC, PPP2CA, SVOPL, BACH2, NAIF1, AAMP, IFT46, PREB, TEN1, SRP68, PTGES3, KCNE4, BICD2, SIX5, ASCL2, SYF2, MAP7D2, NPY4R, MIR4732, SNX11, FZD5, KDM8, PNMA6B, FEM1C, GNL3,
GTSE1, TARS3, PPM1D, RDH10, MRPS28, DNAAF11, AHCY, PHLDA1, STKLD1, PDE4A, CEP104, GSTM3, DNAJB1, GSPT1, GOLGA5, MCM6, NR5A1, COX6A1, CD151, CASTOR3P, FAR1, MSMO1, LYL1, EIF6, FBXO48,
AGO2, GDAP2, ARIH1, HYMAI, ATP6V1C1, PER3, NKX2-1, LOC100240734, MYOC, BAZ2B, PFKFB4, BMS1P1, RFC2, SLC20A2, RTKN2, PLCXD1, FAM138B, RAB2B, CDKN2B, KBTBD3, IPO13, GTF2I, GPR137, MCL1, PCED1A,
GJA1, PGD, GNPTG, LOC100506474, SPATS2L, PFKFB3, KCTD9, SUSD3, GOLGA3, CETN2, H4C9, PSMG1, TCP10L, STYK1, CAMSAP1, HMGCR, BPIFA4P, OR1A1, BSG, APOA2, EGFL7, ATP13A3, COX19, SYAP1, PDF,
RAB11FIP5, RGS19, TNFSF12, IFNGR2, NME9, HBQ1, RNA45S5, DNAJC7, FARSA, NIPSNAP3A, HSD11B1L, MYG1, CLCN5, PIGO, PMEPA1, HYI, EEA1, PLEKHA8P1, TNPO2, MTRF1L, CDIN1, MTPN, MMP23B, BBS5, MIR1238,
MIR1184-3, GLB1L3, CDC42BPA, PLSCR3, H2BC15, CMTM3, GRXCR2, CCDC24, DUSP12, MIR4278, TMEM245, GRB14, GLUD1, DVL1, GRB7, SEC24C, SGO1, SF3B1, PLPP1, AXDND1, LOC286190, DNAH8, MIR130B, LOC100506469, IRF9,
NAPEPLD, IFITM5, H3P6, COL1A1, C19orf53, NAP1L1, LGALSL, RTL1, TMPO, TIGD7, LOC439994, NELFA, PARS2, PIP4P2, DNM1L, ADRA1D, TIMM22, HPD, BHLHE41, SNRPN, ANKRD46, LHFPL4, CT45A1, PSG9, BICRA,
PKD1, ATP2B1, HSD3B7, HECTD1, SMYD4, MIR3124, MED28, BCOR, S100A10, LOC100131564, BAK1, CREBL2, PSMB4, ANKRD50, SYNCRIP, ABCC13, MIR4740, ATF7IP, RHOT1, TMC6, CACFD1, DFFB, PIGZ, CALM3, NUBP2,
MIR615, PLA2G12A, LOC100506178, PMPCA, FYCO1, GOLGA6L10, FAM219A, RCAN3AS, LOC100507557, RPL10A, TLL1, TBC1D5, P2RX6, SNX5, ANXA2R, LITAF, EXOC3-AS1, REV3L, ADAMTS6, CAVIN2, SLC25A45, LOC100129917, SRP14, SUGT1P3, CHP1,
MACROD2, ETNK1, RC3H2, EIF1, BRMS1L, RRN3P2, PASK, CTXN1, SLC39A10, SNX29, ALDH1L1, RHPN1, ARMCX2, MIR4784, MPV17L2, MIR4707, PRXL2A, CENPK, DPEP3, NYAP1, MYD88, CPEB3, HRH2, CIPC, PRP4K,
G3BP2, GSTA4, HS3ST1, FAM53C, TDRD5, ASPDH, C6orf120, MAP2K6, TAF1B, FOXD4L6, PPP1R3B, LMAN1, SLC5A2, IGDCC4, ANK2, C18orf32, STEAP2, FAM13A, SAMD4A, NRDC, C11orf91, RPS6KA5, GPATCH8, ALCAM, DNAAF1,
ELF1, MIR137, ARL6IP5, STARD10, CCDC83, CAMLG, RAD54L, LTN1, COQ10B, NAGA, SPTBN1, KIF3B, RNASET2, IL13RA1, ADGRL1, LOC644554, TMEM208, HDHD3, KIF27, DNASE1L3, ENAH, FBXO22, AQP7P1, MGC12916, RABL2B,
S100A2, CCDC120, KLHL11, H2BC3, CCDC91, SLC16A3, CSF2RB, RHOH, C21orf91, ALAD, PEX11B, HECTD3, KLF15, FITM2, ANKRD22, PRKAB2, CLDN9, HEXD, GIT2, FAM138D, MAP2, GCKR, ANKRD20A8P, NACAD, STOML1,
SLC47A1, CKLF-CMTM1, ACOT9, PRNP, HIC2, M1AP, STOX2, SENP6, SLC25A18, SNORD47, MIR124-3, TBC1D16, CRK, EHMT1, RNF144B, SEC61G, COPB1, PTMA, SNORD82, LOC100288570, DFFA, DNMT3A, CISD3, NECTIN3-AS1, LOC285626,
CCNC, MGAT2, SNX8, SPAG4, EN1, POPDC3, KLF4, NMNAT3, MYLK-AS1, S100A6, SMAD3, GPBP1, PRR5-ARHGAP8, TMEM126B, SLC25A5-AS1, C8orf44, DAAM1, POLH, MRPL40, HIBADH, CENPB, MORF4L1, HDGFL2, METAP1, PTOV1,
RMDN3, AGO3, SNORD77, SYP, TMEM41A, SIK2, DYNC1LI1, FUOM, CIART, SULT4A1, EFCAB13, MED1, RHEBL1, AP5M1, APOA5, COMMD4, PHRF1, CTAGE6, SRL, METAP1D, RABGGTB, NSMF, MRPL18, EXO1, SPINT1,
CDKL1, ANKMY1, FAXDC2, LYSMD1, AP2S1, LZTR1, KCTD18, PNRC1, PFN1, KDM4B, SAR1B, OR4S1, SNORA70E, DUS1L, MIR1538, POU6F2, STRN, LINC00114, MIEN1, SHFL, C1orf122, NARF, CIDECP1, RSL24D1, MIRLET7A2,
MTIF2, TCTN3, DUSP6, NHP2, SDHB, ACAA1, CLPSL2, LINC00115, LOC642361, GJB2, PSG5, LRRC40, CEP290, MIR657, ANGPTL8, PPP3CB, SLC6A15, SDHAF4, IBA57, KLF13, DGAT1, NDUFS7, MUL1, GOLGA8CP, INKA2,
GSTK1, MFN2, TMEM229A, AGO1, OSGIN2, PRDX6, GYPC, MCTP1, SLC45A4, CADM4, DSTN, TBC1D19, RCAN1, ASTE1, LDHB, HPF1, CDR2L, H2BC13, CECR3, HSPD1, COX7C, P2RY8, LRP3, EIF2AK3, IGFBP2,
LOC100506422, PMS2P3, JAML, RGS6, HULC, NOMO2, ELMOD2, SLX1B, APBB1IP, ACSS2, SLC18A2, TFG, CXCL2, SRCIN1, NT5DC3, SON, EBP, CHCHD4, PGGHG, DRAXIN, SAYSD1, TEX12, GNB1, NKTR, MRPL23,
PSMG4, MUC20, SLC36A4, SLC25A16, GGT8P, LRRC59, SETD3, MIR658, KNOP1, GOLGB1, SMARCD1, TAF8, DNM1, DAP, CLDN11, PRKCQ, ATG4C, AKAP19, FCF1, LIME1, DOT1L, LGR6, FRAT1, MZT1, PIGC,
SCO1, RNASE4, APP, BORCS6, HTR5A, SRCAP, MSTO2P, GLDC, KYAT1, CDR2, TMEFF1, PPP1R8, MAGED2, LRCH4, MEA1, SRGAP2B, FJX1, CAST, TBC1D3H, SULT1A4, KLHL15, JADE1, IQCK, NOP56, ELF2,
CCDC169-SOHLH2, ERC2-IT1, EN2, SPAG5-AS1, LOC728613, NOC3L, ITFG1, MKRN3, PIGA, GUCD1, EFL1, COPS7A, SLC29A1, BORCS7, EAPP, MRPS16, PABPC1, ASPNAT, ARGLU1, RELL2, FOXD2, SWT1, NATD1, RGS7BP, AGXT2,
MIR3121, KL, ROGDI, SNHG7, MAPK1, FABP4, CDKN2AIP, CPEB1, NUCKS1, NCBP1, PIK3IP1, STX16-NPEPL1, EIF4E, TACC2, ST3GAL2, SMU1, EXOSC2, TASP1, FSD1, METTL2B, ALDH1A2, CMSS1, FEV, HOXC13, EEF1AKMT2,
C4orf46, SAXO2, IRGM, GRIA1, ITGB2, ARHGDIA, GDI2, HAVCR1, GREM1, ANKRD40CL, CACYBP, PMS2, CENPS, ARIH2OS, MRM1, TFCP2, KCTD16, JUN, FGF7P6, HSD17B7, DPH5, CBARP, DCLK2, RPF1, FXN,
MIR550A3, SLC9B2, TBC1D17, TMEM230, GAPVD1, MDH2, KIDINS220, GLE1, NBEA, RPS7, NUP107, ZNG1C, HAS2, MEMO1, ARL2BP, LINC00301, GAREM2, AXL, LRRC14B, SERPINI1, HEATR6, MARVELD1, CPQ, METTL2A, ECSIT,
BCL6, MIR21, CLPB, PSMD13, RUNX2, F2RL3, CHPF, MKS1, GCNT3, ANP32B, PKIA, IRAK3, NFIA, TEPSIN, SDHAF3, RRS1, SLAIN2, MRPL39, ACOT2, DTX4, DLG2, DERL3, CITED1, ATPAF1, LCP1,
ARL4D, ANAPC5, GM2A, CSTPP1, ATP13A2, SRSF10, LPCAT1, CNIH1, PPIAL4D, ADAMTS3, AIRIM, GMFB, HEMK1, PNPLA6, TAF2, PLA2G3, PLA2G5, CEP85, ETV2, FST, ATG7, FMNL3, MFHAS1, CDNF, PET117,
HOXB9, KBTBD4, ATP5MC1, TESMIN, PPIAL4G, ACSF3, PPP1R14D, LEPROT, PANK2, STPG1, SOCS2, HAUS4, LRRFIP1, NUDT1, TNFRSF14, NCK1, LOC100131691, DUX4L6, PAN2, PLXNB1, SSU72, AP4M1, RBMX, DOCK4, MAFK,
PRRT2, KHDRBS1, PHC3, CASTOR2, SLC16A5, CPSF1, ESR2, ATM, ABCF2, NAT9, PRCC, APOL1, ARL16, GRAMD4, SLFN12, ST6GALNAC6, AP4E1, GMPS, SESN2, PRLHR, MIR4750, CEP170B, FOXRED2, FLVCR2, CNTN2,
AP1G1, AXIN1, SUGT1, RCHY1, KTN1-AS1, PPP2R3C, KANSL1, CUEDC1, C1orf185, PLCG1, AKAP11, GLCCI1, ASPN, RNASEH2A, AHCYL2, NUP85, CT45A3, RPL11, SNTB2, TNRC18, LOC148696, MAPK8IP1, SS18L1, ROCK1, LBH,
JAKMIP2, MAPKAPK5, ALG1, CHGA, SKP2, PCYT1A, RAD23B, MIF, SYNRG, CLDN15, RPS17, CXorf58, ACTN3, SHF, TMEM255A, PRR20D, PLEKHA8, ATR, PPP1R10, TEX14, PRDM2, RHOQ, GALC, KIF26A, TMEM132A,
LINC02909, MIR181C, GAR1, IL20RA, LMNTD2, SLCO1C1, NUAK2, MUTYH, TEAD1, SNAR-C4, DNAH3, MEX3C, MIR1260A, ACADM, ANAPC2, GOLGA8F, RCN1, BNIP3L, MIR4492, OR1D2, PPP1CA, SNORD36A, GH1, ATP6V0E1, SNRPD1,
FGFRL1, MIR4472-2, PAK1IP1, RNFT2, TBCC, PRSS27, APPL2, PFDN2, TBC1D22B, CCDC86, DKC1, FBXO27, ATP5MC2, PES1, C5orf47, RPA2, MAP3K12, AADAT, LOC648987, VXN, TMEM87A, CNR1, SNHG15, ARHGAP15, NIPSNAP2,
GMCL1, CDH22, SOX15, KCTD17, TSPOAP1, ARHGEF17, RPP25L, GPN1, LAMTOR2, NCBP2, LBX2, PRKDC, CUL2, CKLF, TLCD3A, MIR125B1, PIK3AP1, PRR13, TMEM160, MIR4505, FBXO42, CCDC9, CORO1C, TOLLIP, MIR632,
STEAP1B, TMEM232, RNF10, DHCR7, SLC51B, TAF12, SLC22A10, FUBP1, LOC145783, SLCO4C1, DCAF11, KCNG3, AKR1C4, RAP2C, IDUA, RNF7, LYPD1, ANKRD26, APLP1, ANKAR, CDCA8, CFAP298, INGX, GORASP2, APOBEC3C,
ABCB9, ANKRD20A1, TBC1D9, DRC8, BIVM, DGCR6, STAT6, E4F1, CASC3, PEX2, DNAJC14, ORC6, MAK16, C2orf68, ETV6, BLOC1S6, MFF, BBS7, PIAS1, CDC45, SYMPK, PON3, E2F1, SURF6, COX20,
PEA15, TIMCC, LAMA5, EDF1, CYGB, METTL13, POM121L1P, ABHD14A-ACY1, HERC6, PAPOLA, C1QTNF6, CERKL, LOC339807, RBBP9, KLHL35, IQUB, MIR99B, ASPH, SNORD44, BRAT1, SND1, ANP32A, RASSF3, PAWR, KDM1A,
MIR7-3, EIF3G, NAA38, HSPB1, C10orf71, H2AC6, AGGF1, NFYC, LINC00113, ENG, KNL1, GDAP1, DAZAP1, NABP1, DCLK1, EZR, IFT140, SMIM14, DIP2A

Set: USF1
upstream transcription factor 1. This gene encodes a member of the basic helix-loop-helix leucine zipper family, and can function as a cellular transcription factor. The encoded protein can activate transcription through pyrimidine-rich initiator (Inr) elements and E-box motifs. This gene has been linked to familial combined hyperlipidemia (FCHL). Alternative splicing of this gene results in multiple transcript variants. A related pseudogene has been defined on chromosome 21. [provided by RefSeq, Feb 2013] (NCBI Entrez Gene Database, 7391)
Link: http://www.ncbi.nlm.nih.gov/gene/7391
